GO term: ferric-chelate reductase (NADPH) activity
Species: Sus scrofa
Database: Gene Ontology annotations
Description: Catalysis of the reaction: 2 a Fe(II)-siderophore + NADP+ + H+ = 2 a Fe(III)-siderophore + NADPH.
Identifier: GO:0052851
Synonyms: ferric reductase, NADPH-dependent activity
Parent terms: is a ferric-chelate reductase activity
Aspect: molecular function
Evidence codes: IBA biological aspect of ancestor; IEA electronic annotation

Genes annotated directly (2):
- STEAP4 (STEAP4 metalloreductase): enables, IBA; IEA
- STEAP3 (STEAP3 metalloreductase): enables, IBA
